# MPT_DECREASED_METASTATIC_POTENTIAL

Organism: Mus musculus
Source: MSigDB 2026.2.Mm, tumour phenotype ontology

reduced likelihood of a tumor cell spreading from the site of the initial tumor formation and forming a secondary tumor at another site not directly connected with it

Members (27):
Mmp9, Cybb, Lyst, Hcst, Il1b, Atf3, Rhoj, Sell, Ifngr1, Jam3, Stab2, Plau, Cd96, Cxcr2, Mgat5, Stat6, Fos, Nbeal2, Tmem219, Fut7, Pld1, Il1a, Vegfd, Id1, Anxa1,
Ccm2l, Fbln5

Exact source: MP:0001273
